platelet-activating factor acetyltransferase activity
Xenopus tropicalis, Gene Ontology annotations

Catalysis of the reaction: 1-radyl-2-acyl-sn-glycero-3-phospholipid + 1-alkyl-2-acetyl-sn-glycero-3-phosphocholine = 1-alkyl-2-lyso-sn-glycero-3-phosphocholine + 1-radyl-2-acetyl-sn-glycero-3-phospholipid.

Identifier: GO:0047179
Synonyms: PAF acetyltransferase activity
Parent terms: is a acetyltransferase activity
Aspect: molecular function
Evidence codes: IBA biological aspect of ancestor

Genes annotated directly (1):
- pafah1b2 (platelet activating factor acetylhydrolase 1b catalytic subunit 2): enables, IBA
